asymmetric Golgi ribbon formation
Mus musculus, Gene Ontology annotations

The asymmetric formation of a continuous ribbon of interconnected Golgi stacks of flat cisternae that contributes to the establishment of epithelial cell polarity.

Identifier: GO:0090164
Parent terms: is a Golgi ribbon formation; part of establishment of epithelial cell polarity
Aspect: biological process
Evidence codes: IEA electronic annotation; ISO sequence orthology

Genes annotated directly (2):
- Golph3 (golgi phosphoprotein 3): involved in, IEA; ISO
- Myo18a (myosin XVIIIA): involved in, ISO
